Organism: Homo sapiens
Source: DSigDB
Evidence: ChEMBL activity

Targets (2):
- CYP3A4 (cytochrome P450 family 3 subfamily A member 4): Potency 1000.0 nM
- TP53 (tumor protein p53): Potency 3162.3 nM

Compound: CHEMBL422942
